Organism: Mus musculus
Source: singleCellBase
Tissue: Retina

Markers, PMID 32650816 (3):
- Pax6 (paired box 6)
- Slc6a9 (solute carrier family 6 (neurotransmitter transporter, glycine), member 9)
- Vsx2 (visual system homeobox 2)

Markers, PMID 32734440 (23):
Col1a1 Clec3b Rtp4 Neat1 Prrx1 Meox2 Tbx2 Npnt Cxcl14 Nr2f2 Cygb Vim Mmp3 Col13a1 Lbh S100a4 Meg3 Col14a1 Aebp1 Itga8 Dcn Pi16 Tcf21

Cell type: Fibroblasts, Retina
Papers: DISC:a highly scalable and accurate inference of gene expression and structure for single-cell transcriptomes using semi-supervised deep learning | Single-cell transcriptome analysis of the Akimba Mouse retina reveals cell-type-specific insights into the pathobiology of diabetic retinopathy
